Organism: Mus musculus
Source: miEAA, miRWalk GO mature

microRNAs (5):
mmu-miR-124-3p, mmu-miR-324-3p, mmu-miR-340-5p, mmu-miR-758-3p, mmu-miR-9-5p

microRNA set: GO0016308 1 phosphatidylinositol 4 phosphate 5 kinase activity
